# combined oxidative phosphorylation deficiency 22

Organism: Drosophila melanogaster
Source: Alliance of Genome Resources disease annotations
Evidence codes: IEA electronic annotation

A combined oxidative phosphorylation deficiency that has material basis in homozygous or compound heterozygous mutation in the ATP5A1 gene on chromosome 18q21.1.

Associated genes (1):
- blw (bellwether): implicated via orthology, IEA based on ATP5F1A (Hsa)

Identifier: DOID:0111498
Synonyms: COXPD22
Parent terms: is a autosomal recessive disease; is a combined oxidative phosphorylation deficiency
